calmodulin binding
Drosophila melanogaster, Gene Ontology annotations

Binding to calmodulin, a calcium-binding protein with many roles, both in the calcium-bound and calcium-free states.

Identifier: GO:0005516
Parent terms: is a protein binding
Aspect: molecular function
Evidence codes: IBA biological aspect of ancestor; IDA direct assay; IEA electronic annotation; IMP mutant phenotype; IPI physical interaction; ISM sequence model; ISS sequence or structural similarity; NAS non-traceable author statement; TAS traceable author statement

Genes annotated directly (25):
- asp (abnormal spindle): enables, IDA PMID:26620907; IBA
- CaMKI (Calcium/calmodulin-dependent protein kinase I): enables, TAS PMID:10611962; IBA
- CaMKII (Calcium/calmodulin-dependent protein kinase II): enables, TAS PMID:10611962; IEA; IBA
- Camta (Calmodulin-binding transcription activator): enables, IDA PMID:11925432
- CanB (Calcineurin B): enables, ISS PMID:1331060
- CanB2 (Calcineurin B2): enables, ISS PMID:8921860
- CG16984 (uncharacterized protein): enables, ISS; IBA
- Crag (Calmodulin-binding protein related to a Rab3 GDP/GTP exchange protein): enables, IDA PMID:18331716; IPI with Cam PMID:9813038
- didum (dilute class unconventional myosin): enables, IPI with Cam PMID:15178316
- igl (igloo): enables, IDA PMID:7925024; IBA
- inaD (inactivation no afterpotential D): enables, TAS PMID:10611962; TAS PMID:11707492
- IP3K2 (Inositol 1,4,5-triphosphate kinase 2): enables, IDA PMID:17284449
- jar (jaguar): enables, IPI with Cam PMID:16790438
- ninaC (neither inactivation nor afterpotential C): enables, TAS PMID:10611962; IMP PMID:8235618
- Nos (Nitric oxide synthase): enables, NAS PMID:10556972; IEA
- Orco (Odorant receptor co-receptor): enables, IMP PMID:24661599; ISM PMID:24661599
- Pde1c (Phosphodiesterase 1c): enables, ISM PMID:15673286
- poe (purity of essence): enables, IDA PMID:9813038
- Pp2B-14D (Protein phosphatase 2B at 14D): enables, TAS PMID:10611962; IBA
- rdgC (retinal degeneration C): enables, IDA PMID:11754840; IPI with Cam PMID:11754840
- Ric (Ras-related protein interacting with calmodulin): enables, TAS PMID:10611962; IDA PMID:8918462; IBA
- SK (small conductance calcium-activated potassium channel): enables, IEA; IBA
- trpl (transient receptor potential-like): enables, IDA PMID:10371201; TAS PMID:10611962; TAS PMID:11707492; TAS PMID:11960680; 3 more
- unc-13 (unc-13): enables, TAS PMID:10611962; IBA
- Vha100-1 (Vacuolar H[+] ATPase 100kD subunit 1): enables, IDA PMID:17933871

Genes annotated directly: enables, IBA (5):
CanA-14F, CanA1, CG17528, Lk6, MAPk-Ak2

Genes annotated directly: enables, IEA (4):
- CG7766 (uncharacterized protein)
- CG8475 (uncharacterized protein)
- Patronin (patronin)
- PhKgamma (Phosphorylase kinase gamma)

Shown not to apply (1):
- IP3K1 (Inositol 1,4,5-triphosphate kinase 1): enables, IDA PMID:17284449
